# HDAC10

Organism: Homo sapiens
Source: miEAA, NPInter precursor

microRNAs (4):
hsa-mir-320a, hsa-mir-150, hsa-mir-24-1, hsa-mir-29c
